# nelfa

Organism: Homo sapiens
Source: Harmonizome dataset GeneRIF Biological Term Annotations
Set type: biological term
Association: gene-biological term associations from literature-supported statements describing functions of genes
Measurement: association by literature curation

negative elongation factor complex member A. This gene is expressed ubiquitously with higher levels in fetal than in adult tissues. It encodes a protein sharing 93% sequence identity with the mouse protein. Wolf-Hirschhorn syndrome (WHS) is a malformation syndrome associated with a hemizygous deletion of the distal short arm of chromosome 4. This gene is mapped to the 165 kb WHS critical region, and may play a role in the phenotype of the WHS or Pitt-Rogers-Danks syndrome. The encoded protein is found to be capable of reacting with HLA-A2-restricted and tumor-specific cytotoxic T lymphocytes, suggesting a target for use in specific immunotherapy for a large number of cancer patients. This protein has also been shown to be a member of the NELF (negative elongation factor) protein complex that participates in the regulation of RNA polymerase II transcription elongation. [provided by RefSeq, Jul 2008] (NCBI Entrez Gene Database, 7469)

Genes (6):
- NELFA (negative elongation factor complex member A)
- NELFB (negative elongation factor complex member B)
- NELFCD (negative elongation factor complex member C/D)
- NELFE (negative elongation factor complex member E)
- NR3C1 (nuclear receptor subfamily 3 group C member 1)
- SLBP (stem-loop histone mRNA binding protein)
